Organism: Bos taurus
Source: Gene Ontology annotations
Aspect: biological process
Evidence codes: IEA electronic annotation; ISS sequence or structural similarity

Genes annotated directly (1):
- ALOX15 (arachidonate 15-lipoxygenase): involved in, ISS; IEA

GO term: regulation of engulfment of apoptotic cell
Any process that modulates the frequency, rate or extent of engulfment of apoptotic cell.
Identifier: GO:1901074
Synonyms: regulation of engulfment of apoptotic cell corpse; regulation of engulfment of cell corpse
Parent terms: is a regulation of phagocytosis, engulfment
Regulates: regulates engulfment of apoptotic cell
